Organism: Macaca mulatta
Source: Gene Ontology annotations
Aspect: molecular function
Evidence codes: IEA electronic annotation

Genes annotated directly (1):
- NTRK1 (neurotrophic receptor tyrosine kinase 1): enables, IEA

GO term: nerve growth factor receptor activity
Combining with nerve growth factor (NGF), to prevent apoptosis in neurons and promote nerve growth, or to initiate a change in cell activity.
Identifier: GO:0010465
Synonyms: beta-nerve growth factor receptor activity; NGF receptor activity
Parent terms: is a neurotrophin receptor activity
